Organism: Homo sapiens
Source: Enrichr library Rare Diseases AutoRIF Gene Lists
Set type: genes associated with a disease
Resource: https://amp.pharm.mssm.edu/geneshot/

Genes (41):
FABP4, GALE, LGALS3BP, DVL1, WNT1, MSC, WNT3A, NPB, HSD3B1, RYK, ROR1, MPG, FZD2, TRIO, MCC, ENTPD1, DKK2, CD4, NXN, VANGL2, RAC3, FGD1, ROR2, SYK, TYR,
GDF6, GDF5, WNT5A, PTCH1, DVL3, INSL3, PRICKLE1, DVL2, FZD5, MUSK, NRL, FAU, GPC4, FZD3, BMP4, SRC

Gene list: Robinow syndrome
